Cytokine Measurement
Homo sapiens, Harmonizome dataset DisGeNET Gene-Phenotype Associations

Link: https://www.disgenet.org/browser/0/1/0/C2699541
Set type: phenotype
Association: gene-phenotype associations curated from genetic association studies
Measurement: genetic association by data aggregation from genome-wide association and other genetic association studies

Genes (69):
- ABHD17C (abhydrolase domain containing 17C, depalmitoylase)
- AGBL3 (AGBL carboxypeptidase 3)
- ARHGAP10 (Rho GTPase activating protein 10)
- ATP8A1 (ATPase phospholipid transporting 8A1)
- BCAS3 (BCAS3 microtubule associated cell migration factor)
- BCO2 (beta-carotene oxygenase 2)
- BLK (BLK proto-oncogene, Src family tyrosine kinase)
- CAMKMT (calmodulin-lysine N-methyltransferase)
- CDC42 (cell division cycle 42)
- CNTN5 (contactin 5)
- CNTRL (centriolin)
- COL1A2 (collagen type I alpha 2 chain)
- COL28A1 (collagen type XXVIII alpha 1 chain)
- COL4A4 (collagen type IV alpha 4 chain)
- CSMD1 (CUB and Sushi multiple domains 1)
- CYP2C8 (cytochrome P450 family 2 subfamily C member 8)
- CYREN (cell cycle regulator of NHEJ)
- DAB1 (DAB adaptor protein 1)
- DAGLA (diacylglycerol lipase alpha)
- DAPK1 (death associated protein kinase 1)
- DCHS2 (dachsous cadherin-related 2)
- DIP2C (DIP2 acetate--CoA ligase C (putative))
- DNAAF10 (dynein axonemal assembly factor 10)
- DNAH3 (dynein axonemal heavy chain 3)
- DYNC1I1 (dynein cytoplasmic 1 intermediate chain 1)
- FKBP6 (FKBP prolyl isomerase family member 6 (inactive))
- GFRA3 (GDNF family receptor alpha 3)
- GOLGA3 (golgin A3)
- GREM2 (gremlin 2, DAN family BMP antagonist)
- GRIN2B (glutamate ionotropic receptor NMDA type subunit 2B)
- IL5RA (interleukin 5 receptor subunit alpha)
- KCND3 (potassium voltage-gated channel subfamily D member 3)
- KIF6 (kinesin family member 6)
- LPP (LIM domain containing preferred translocation partner in lipoma)
- LTBP1 (latent transforming growth factor beta binding protein 1)
- MAMLD1 (mastermind like domain containing 1)
- MECOM (MDS1 and EVI1 complex locus)
- MEX3C (mex-3 RNA binding family member C)
- MKX (mohawk homeobox)
- MNAT1 (MNAT1 component of CDK activating kinase)
- MTHFD2L (methylenetetrahydrofolate dehydrogenase (NADP+ dependent) 2 like)
- NDUFB6 (NADH:ubiquinone oxidoreductase subunit B6)
- PCBP3 (poly(rC) binding protein 3)
- PDE4D (phosphodiesterase 4D)
- PHEX (phosphate regulating endopeptidase X-linked)
- PRKCQ (protein kinase C theta)
- PRR16 (proline rich 16)
- PTCHD1 (patched domain containing 1)
- RAB14 (RAB14, member RAS oncogene family)
- RAB6B (RAB6B, member RAS oncogene family)
- RASAL2 (RAS protein activator like 2)
- RFT1 (RFT1 glycolipid translocator homolog)
- RUNX1 (RUNX family transcription factor 1)
- SGK1 (serum/glucocorticoid regulated kinase 1)
- SLC15A1 (solute carrier family 15 member 1)
- SLC4A5 (solute carrier family 4 member 5)
- SLC6A20 (solute carrier family 6 member 20)
- SPIRE1 (spire type actin nucleation factor 1)
- STIMATE (STIM activating enhancer)
- STIMATE-MUSTN1 (STIMATE-MUSTN1 readthrough)
- TENM1 (teneurin transmembrane protein 1)
- TENM2 (teneurin transmembrane protein 2)
- TIMELESS (timeless circadian regulator)
- TZMP1 (transition zone microprotein 1)
- UBE2D2 (ubiquitin conjugating enzyme E2 D2)
- UNC13C (unc-13 homolog C)
- XKR4 (XK related 4)
- ZHX2 (zinc fingers and homeoboxes 2)
- ZNF827 (zinc finger protein 827)
